Gene list: dorsal aorta development
Species: Homo sapiens
Database: Harmonizome dataset GO Biological Process Annotations 2025
Description: The progression of the dorsal aorta over time, from its initial formation to the mature structure. The dorsal aorta is a blood vessel in a single-pass circulatory system that carries oxygenated blood from the gills to the rest of the body. In a single-pass circulatory system blood passes once through the heart to supply the body once. (Gene Ontology, GO_0035907)
Link: http://amigo.geneontology.org/amigo/term/GO:0035907
Set type: biological process
Association: gene-biological process associations from curated gene annotations
Measurement: association by literature curation

Genes (7):
- ENG (endoglin)
- ACVRL1 (activin A receptor like type 1)
- BMPR1A (bone morphogenetic protein receptor type 1A)
- RBPJ (recombination signal binding protein for immunoglobulin kappa J region)
- DLL4 (delta like canonical Notch ligand 4)
- HEY1 (hes related family bHLH transcription factor with YRPW motif 1)
- HEY2 (hes related family bHLH transcription factor with YRPW motif 2)
